Organism: Rattus norvegicus
Source: miEAA, GO Annotations indirect mature

microRNAs (4):
rno-miR-16-5p, rno-miR-34a-5p, rno-miR-15b-5p, rno-miR-1-3p

microRNA set: organ growth (GO:0035265)
